# SMC5-AS1

Organism: Homo sapiens
Source: Enrichr library lncHUB lncRNA Co-Expression
Set type: genes whose expression correlates most with the named gene across public RNA-seq samples
Resource: https://amp.pharm.mssm.edu/lnchub/

Genes (100):
- P2RY8 (P2Y receptor family member 8)
- PKD2L2 (polycystin 2 like 2, transient receptor potential cation channel)
- PPP1R12A (protein phosphatase 1 regulatory subunit 12A)
- SMC5 (structural maintenance of chromosomes 5)
- MLLT10 (MLLT10 histone lysine methyltransferase DOT1L cofactor)
- EBLN2 (endogenous Bornavirus like nucleoprotein 2)
- RFX8 (regulatory factor X8)
- MPO (myeloperoxidase)
- BTBD18 (BTB domain containing 18)
- ZNF70 (zinc finger protein 70)
- ZNF439 (zinc finger protein 439)
- GOLGA8K (golgin A8 family member K)
- CTSW (cathepsin W)
- KRABD2 (KRAB domain containing 2)
- BNIP2 (BCL2 interacting protein 2)
- HACD4 (3-hydroxyacyl-CoA dehydratase 4)
- HIPK1 (homeodomain interacting protein kinase 1)
- ZNF333 (zinc finger protein 333)
- ATP8B4 (ATPase phospholipid transporting 8B4 (putative))
- SPN (sialophorin)
- HGF (hepatocyte growth factor)
- AGO3 (argonaute RISC catalytic component 3)
- ADGRE2 (adhesion G protein-coupled receptor E2)
- ELF2 (E74 like ETS transcription factor 2)
- CSF3R (colony stimulating factor 3 receptor)
- CEBPE (CCAAT enhancer binding protein epsilon)
- FAM117A (family with sequence similarity 117 member A)
- CPA3 (carboxypeptidase A3)
- RAB44 (RAB44, member RAS oncogene family)
- SLC22A16 (solute carrier family 22 member 16)
- P2RX1 (purinergic receptor P2X 1)
- ATXN3 (ataxin 3)
- ARID1B (AT-rich interaction domain 1B)
- NUTM2G (NUT family member 2G)
- NKTR (natural killer cell triggering receptor)
- CARF (calcium responsive transcription factor)
- HRH4 (histamine receptor H4)
- GOLGA8Q (golgin A8 family member Q)
- ANKRD36 (ankyrin repeat domain 36)
- AGAP9 (ArfGAP with GTPase domain, ankyrin repeat and PH domain 9)
- CENPC (centromere protein C)
- TUT4 (terminal uridylyl transferase 4)
- ANKAR (ankyrin and armadillo repeat containing)
- GOLGA8O (golgin A8 family member O)
- FAM186B (family with sequence similarity 186 member B)
- FAM13B (family with sequence similarity 13 member B)
- PTAR1 (protein prenyltransferase alpha subunit repeat containing 1)
- TSSK4 (testis specific serine kinase 4)
- AGO4 (argonaute RISC component 4)
- ATG16L2 (autophagy related 16 like 2)
- STAB1 (stabilin 1)
- ZMYM6 (zinc finger MYM-type containing 6)
- MROH7 (maestro heat like repeat family member 7)
- MACF1 (microtubule actin crosslinking factor 1)
- KLHDC1 (kelch domain containing 1)
- POLK (DNA polymerase kappa)
- GOLGA8T (golgin A8 family member T)
- MAMDC2 (MAM domain containing 2)
- INO80D (INO80 complex subunit D)
- CCDC200 (coiled-coil domain containing 200)
- MBNL1 (muscleblind like splicing regulator 1)
- ZNF852 (zinc finger protein 852)
- MPL (MPL proto-oncogene, thrombopoietin receptor)
- ZNF660 (zinc finger protein 660)
- GNAQ (G protein subunit alpha q)
- NFE2 (nuclear factor, erythroid 2)
- TEC (tec protein tyrosine kinase)
- PCNX1 (pecanex 1)
- PIKFYVE (phosphoinositide kinase, FYVE-type zinc finger containing)
- AZU1 (azurocidin 1)
- ARL17B (ARF like GTPase 17B)
- ZNF221 (zinc finger protein 221)
- GPR135 (G protein-coupled receptor 135)
- GOLGA8N (golgin A8 family member N)
- SHPRH (SNF2 histone linker PHD RING helicase)
- OGT (O-linked N-acetylglucosamine (GlcNAc) transferase)
- VSTM1 (V-set and transmembrane domain containing 1)
- GOLGA8H (golgin A8 family member H)
- PIAS1 (protein inhibitor of activated STAT 1)
- SYNE3 (spectrin repeat containing nuclear envelope family member 3)
- ANKRD28 (ankyrin repeat domain 28)
- PXK (PX domain containing serine/threonine kinase like)
- SPDYE21 (speedy/RINGO cell cycle regulator family member E21)
- STAT5B (signal transducer and activator of transcription 5B)
- CELF2 (CUGBP Elav-like family member 2)
- ZNF445 (zinc finger protein 445)
- NTNG2 (netrin G2)
- PRSS57 (serine protease 57)
- STARD9 (StAR related lipid transfer domain containing 9)
- GOLGA8R (golgin A8 family member R)
- MSRB3 (methionine sulfoxide reductase B3)
- HIPK3 (homeodomain interacting protein kinase 3)
- TSPOAP1 (TSPO associated protein 1)
- ARL17A (ARF like GTPase 17A)
- GAB3 (GRB2 associated binding protein 3)
- SPDYE5 (speedy/RINGO cell cycle regulator family member E5)
- CST7 (cystatin F)
- ELANE (elastase, neutrophil expressed)
- LRRC37A (leucine rich repeat containing 37A)
- DENND3 (DENN domain containing 3)
